Organism: Homo sapiens
Source: Probes & Drugs

Targets (4):
- HDAC1 (histone deacetylase 1): biochemical pActivity 8.96
- HDAC2 (histone deacetylase 2): biochemical pActivity 8.05
- HDAC3 (histone deacetylase 3): biochemical pActivity 8.77
- HDAC8 (histone deacetylase 8): biochemical pActivity 6.87

Compound: APICIDIN
